# NCIH2228_LUNG

Organism: Homo sapiens
Source: Harmonizome dataset CCLE Cell Line Proteomics
Set type: cell line
Association: gene-cell line associations by differential expression of genes across cell lines
Measurement: protein expression by mass spectrometry

Lung Adenocarcinoma cell line (Cancer Cell Line Encyclopedia)

Genes (339):
GALNT11 COX16 AQP3 ACTR8 KATNB1 PHKB TPST1 FARS2 DIAPH2 AGR3 CASP7 BIRC2 DIS3L2 SIPA1L3 RRM1 AFF1 LZTS3 BICDL2 MBTD1 ARMC10 SETDB2 GMFG NAA38 ZCCHC9 ALDH16A1
AURKAIP1 FAM174A UBTD1 CKS1B SRCAP KPNA3 CRTAP N4BP3 SNRPE RPP21 CACNA2D1 SYS1 SFXN5 AK5 NEU1 KTN1 HMGXB3 FSD1 NOSTRIN CLPP NECAP2 PRKAA1 RNF123 ABCD4 INTS8
SLC52A2 POU3F3 ARPC1A FABP6 PYGL TRIP11 MECP2 FRAS1 TOM1L2 RBFA DNMT3A IQGAP2 MRPL46 GSKIP PABPN1 PON3 CPNE3 PPP2R5E MTCL2 LDAF1 COASY MCTP2 ACAT1 PYCARD PSMD1
ACAD9 MED20 MRPL23 CNOT6L H2AZ2 ITPK1 SLC39A14 TRPC1 EPS15L1 EMD EPB41L2 PEBP1 PIGO MKRN2 COL7A1 TPI1 SART1 IER3IP1 LSM2 ENTR1 SLC25A32 PRDX6 MRPS16 TCEAL3 HJURP
RPS3 STXBP1 USP54 KDSR POM121C TCHP PHF8 HFE JAK3 EHD1 RBM12B MBTPS2 STRIP1 HLA-F IRF2BPL CIAPIN1 L3MBTL2 TNFRSF12A WDR77 UNC5B SHMT1 CABIN1 CTNNBL1 MCM3AP CCDC126
EEF1A2 USP4 PUM2 PEX2 PMM2 SLC43A2 YTHDF1 OTUD5 STARD10 MCCC2 IMPACT TALDO1 TUBB3 DLAT SEC11A TIGAR CPNE8 ALS2 RRBP1 MMUT SPC24 INTS9 MAGED1 TRMT10A UEVLD
PPP4C XRN2 RMDN1 NOTCH1 ATP6AP1 EIF2B4 TEAD2 RAB29 MRGBP DPP9 POLG KRT19 DOHH CD82 CTSV SRI RPS27A UTP3 DPYSL2 PPIF MBOAT2 TGFB1I1 SPPL2B ABRAXAS2 MARCHF6
NDUFV2 TATDN3 SPRY2 PMPCA ACAD10 S100A2 RAB7A LAMC1 COMMD6 GPATCH2 DDX46 INA RTRAF RWDD4 FYTTD1 RIOK1 RNF213 RMND5A FKBPL PTPN12 LZTFL1 MRPS25 MKLN1 STARD9 COG5
USP42 ABCF2 PLCG1 CRADD IGFBP3 ARHGEF11 TLCD3A ARHGAP45 ANXA1 UBA52 SCRN3 HELZ LRRC42 RSL24D1 TMEM164 WDR46 SLC15A4 GFUS PIK3R2 KIF2C DEGS1 PPP2CB CRLF3 PRUNE1 PEX7
PI4KA RAPGEF6 CBX8 SLC66A2 COA3 SMARCB1 NRBP1 ZNF512 PRKCZ LRP1 RTL8A TWF1 TJP3 PDPR STARD3NL HDAC2 PPM1F ANKRD28 SLC25A11 AP5B1 PABPC1 C1orf52 ITGB8 UBE3A CDC42BPG
AHCYL1 RRAGD MTMR1 PPP1R10 GRB7 PYGB MDC1 FSTL1 FARP2 NUCLEOLIN PSMD8 ENTPD6 AP4M1 METTL16 RNF168 LARP4B WLS DNAAF10 PPP4R2 STIP1 SPAG9 SLC4A7 WRN HMGB1 SUPT16H
THUMPD3 UBE2N ASAP1 UBA2 MLEC NUP98 RAMAC HMOX2 RETSAT NFATC2IP IQCN LRRC8D ADNP2 MCM6 SMARCA2 FLRT3 TBC1D4 KLK6 MB21D2 ORC2 HELZ2 DPH1 HNRNPUL1 ATP1A1 SHPK
DIDO1 ZC3H10 NME2 AMPD2 CCDC92 ABHD6 NCOA5 STUB1 NENF SLC25A26 NDUFB8 RRP15 PRKRA PSMA4 SLC12A9 ALDOA STX3 NT5C3A SUGCT RNF130 UBA5 OARD1 BHLHE40 CXXC5 GAB1
ERAP1 PPM1E MBOAT7 FAF2 BLOC1S3 IRF2BP1 DNAJC3 HAUS7 HPS5 NOL8 IGSF3 KHSRP EPRS1 CHMP2A

Link: https://depmap.org/portal/cell_line/NCIH2228_LUNG
